GO term: geranylgeranyl diphosphate synthase activity
Species: Arabidopsis thaliana
Database: Gene Ontology annotations
Description: Catalysis of the reaction: (2E,6E)-farnesyl diphosphate + isopentenyl diphosphate = (2E,6E,10E)-geranylgeranyl diphosphate + diphosphate.
Identifier: GO:0004311
Synonyms: farnesyltranstransferase activity; geranylgeranyl pyrophosphate synthase activity; geranylgeranyl pyrophosphate synthetase activity; geranylgeranyl-diphosphate synthase activity; geranylgeranyl-PP synthetase activity
Parent terms: is a prenyl diphosphate synthase activity
Aspect: molecular function
Evidence codes: EXP inferred from experiment; IBA biological aspect of ancestor; IDA direct assay; IEA electronic annotation; ISS sequence or structural similarity; TAS traceable author statement

Genes annotated directly (10):
- AT3G20160 (Terpenoid synthases superfamily protein): enables, IEA; IBA; ISS PMID:9349257
- ERA1 (Prenyltransferase family protein): enables, ISS PMID:8703061
- FTA (farnesyltransferase A): enables, TAS PMID:11500541
- GGPS1 (geranylgeranyl pyrophosphate synthase 1): enables, IDA PMID:10759500; IDA PMID:27707890; IEA; IBA
- GGPS2 (geranylgeranyl pyrophosphate synthase 2): enables, IDA PMID:9150607; IEA; IBA
- GGPS3 (geranylgeranyl pyrophosphate synthase 3): enables, IDA PMID:10759500; IEA; IBA
- GGPS4 (geranylgeranyl pyrophosphate synthase 4): enables, IDA PMID:10759500; EXP PMID:23729351; IEA; IBA
- GGPS6 (geranylgeranyl pyrophosphate synthase 6): enables, IDA PMID:9349257; IEA; IBA
- PSY (PHYTOENE SYNTHASE): enables, IEA
- SPS1 (solanesyl diphosphate synthase 1): enables, EXP PMID:12437513; IEA

Genes annotated directly: enables, IEA; IBA (5):
AT3G14510, AT2G18620, AT3G14530, AT3G32040, AT3G29430

Shown not to apply (1):
- GGR (geranylgeranyl reductase): enables, IDA PMID:10759500
